# duodenal adenocarcinoma cell

Organism: Homo sapiens
Source: Harmonizome dataset TISSUES Text-mining Tissue Protein Expression Evidence Scores
Set type: tissue
Association: protein-tissue associations from automated text-mining of biomedical literature
Measurement: association by text-mining

Malignant neoplasms of the duodenum account for only 0.3-0.4% of tumors of the gastrointestinal tract. 25-45% of malignant neoplasms within the small bowel occur within the duodenum. Duodenal adenocarcinomas are usually located in the periampullary and intraampullary regions; they very rarely involve the duodenal bulb. There is an association of duodenal adenocarcinoma with Gardner's syndrome, Peutz-Jegher's syndrome, celiac disease, and Crohn's disease. (BRENDA Tissue and Enzyme Source Ontology, BTO_0001714)

Genes (3):
- NMB (neuromedin B)
- TACR1 (tachykinin receptor 1)
- GRP (gastrin releasing peptide)
